# oxidoreductase activity, acting on CH or CH2 groups, NAD or NADP as acceptor

Organism: Escherichia coli K-12
Source: Gene Ontology annotations
Aspect: molecular function
Evidence codes: IDA direct assay; IEA electronic annotation

Catalysis of an oxidation-reduction (redox) reaction in which a CH2 group acts as a hydrogen or electron donor and reduces NAD+ or NADP.

Genes annotated directly (2):
- paaZ (fused 3-oxo-5,6-dehydrosuberyl-CoA semialdehyde dehydrogenase and oxepin-CoA hydrolase): enables, IDA PMID:21296885
- dapB (4-hydroxy-tetrahydrodipicolinate reductase): enables, IEA

Further genes annotated to more specific terms (8):
fdnG, xdhB, fdoI, fdoG, fdhF, ydeP, fdnI, xdhA

Identifier: GO:0016726
Parent terms: is a oxidoreductase activity, acting on CH or CH2 groups
Child terms with annotated genes: xanthine dehydrogenase activity (2); 4-hydroxy-tetrahydrodipicolinate reductase activity (1); formate dehydrogenase (NAD+) activity (6)
